# Zfp263 (zinc finger protein 263)

Organism: Mus musculus
Source: DoRothEA
Confidence scale: A (highest, curated) to E (lowest, predicted from motifs or co-expression)

Confidence B, negative mode of regulation (308):
6430548M08Rik, Aatk, Abca7, Abr, Acot7, Acsf3, Actrt2, Adcy3, Adgrb1, Adgrd1, Adgrg1, Agap1, Agap3, Agpat2, Agpat3, Agrn, Ahdc1, Akt2, Ank1, Ankrd11, Ano7, Ap2a2, Apba2, Arap1, Arhgap22,
Arhgap23, Arhgef1, Arhgef16, Arhgef17, Arid1b, Asap1, Asap2, Ass1, Atp11a, Atp2b2, Bahcc1, Baiap2, Bcor, Bcr, Bin1, C2cd2, Cacna1a, Cacna1i, Camk2b, Cbfa2t3, Cbx8, Ccny, Cdc42ep4, Cdh22, Cdh23,
Cfap46, Chd5, Chst8, Clip2, Col13a1, Col16a1, Col18a1, Col26a1, Col27a1, Cpne5, Crtc1, Csnk1d, Ctnna1, Cux1, Cux2, Cxxc5, Dcakd, Dennd1a, Dgcr8, Dgkz, Dip2c, Disp3, Dlg5, Dlgap4, Dnah17,
Dnajb12, Dnajb6, Dnm1, Dpp6, Dysf, Eeig1, Ehd1, Ell, Epb41l1, Epha2, Ephb2, Ephb4, Ergic1, Fads2, Fam178b, Fam78a, Fbln2, Fbrs, Fbrsl1, Fgfr3, Fibcd1, Flnc, Ftcd, Gabbr2, Gak,
Gli2, Gnao1, Gnaz, Grin1, Grip2, Grm4, Gse1, Gsn, Hdac4, Hdac5, Hk1, Hpcal1, Hspg2, Igf1r, Igsf21, Iqsec1, Iqsec2, Itgb2, Itpk1, Itpkb, Itpr1, Kcnab2, Kcnh2, Kcnn3, Kcnq1,
Kcnq2, Kcp, Kdm2b, Kif1a, Klhl29, Ksr1, Lama5, Lamc3, Ldlrap1, Lgr6, Lhfpl2, Lhx3, Lingo1, Lmna, Lpcat1, Ltbp3, Ltbp4, Macf1, Mad1l1, Map2k2, Mcf2l, Mdga1, Med15, Megf11, Megf6,
Mgat3, Mical3, Micall2, Mknk2, Mlxipl, Msi2, Mtcl1, Mtcl2, Myo15b, Myo18a, Myo7a, Myom3, Myt1l, Nacc2, Nadk, Ncor2, Ncs1, Ndst1, Nedd4l, Nfasc, Nfic, Nfix, Nhsl3, Nol4l, Notch1,
Nrxn2, Ntng2, Ntrk1, Nup210, Obscn, Osbpl5, Pacsin1, Pcbp3, Pcsk6, Pde2a, Pdgfrb, Pdxk, Pfkl, Pfkp, Pgbd5, Pi4ka, Piezo1, Pip5k1c, Pitpnm2, Pitpnm3, Pla2g6, Plcg2, Plch2, Plec, Plekhg5,
Plxna2, Plxnd1, Pnpla7, Pole, Por, Ppargc1b, Ppil2, Ppm1f, Prdm16, Prkag2, Prkar1b, Prkce, Prkcz, Prr5, Psd4, Ptk7, Ptprf, Ptpru, Pxn, Rab11fip3, Radil, Ralgds, Ralgps1, Rap1gap, Rasgef1a,
Rbfox3, Rbm19, Ret, Rgs12, Rgs3, Rnf220, Ror2, Rph3al, Rps6ka1, Rps6ka2, Rptor, Rtn4r, Runx1, Rxra, Ryr1, Sardh, Sbno2, Scarb1, Sdc3, Sdk2, Sec14l1, Septin9, Sh3tc1, Ski, Slc12a7,
Slc22a23, Slc25a10, Slc38a10, Slc66a1, Slc6a18, Slc6a6, Slc9a1, Smad3, Smad7, Smarcd3, Smoc2, Snd1, Sorcs2, Speg, Spsb1, Src, Ssbp3, Stk32c, Stx1a, Synj2, Synpo, Tacc2, Tacc3, Tango2, Tbcd,
Tbx1, Tcerg1l, Tcf3, Tescl, Tfeb, Tle3, Tmem132b, Tmem201, Tns1, Tns3, Top3b, Trappc9, Trio, Trp73, Ttc7, Ttyh3, Txnrd2, Ubac1, Unc5a, Vav2, Wdr86, Wnk2, Wnt4, Wnt7a, Xxylt1,
Yeats2, Zbtb16, Zbtb7c, Zc3h18, Zfp469, Zfp608, Zfyve28, Zmiz1
